posterior endoderm (part 1 of 3)
Drosophila melanogaster, Alliance of Genome Resources curated wild-type expression

The posterior part of the endoderm from its invagination as part of the amnioproctodeal invagination during stage 7, until it becomes morphologically distinct from the hindgut primordium due to a epithelial-to-mesenchymal transition at the end of stage 10 (Reuter et al., 1993). This epithelial-to-mesenchymal transition is also the transition from posterior endoderm to posterior midgut primordium.

Identifier: FBbt:00005560
Synonyms: PMG; posterior midgut rudiment
Parent terms: is a developing embryonic structure; part of endoderm; part of stage 7 embryo; part of stage 8 embryo; part of early extended germ band embryo

Genes expressed here (757):
- Aatf: (embryonic stage 9, RNA in situ); (embryonic stage 10, RNA in situ); 2 more
- aay: (embryonic stage 9, RNA in situ); (embryonic stage 8, RNA in situ); 2 more
- Acf: (embryonic stage 7, RNA in situ); (embryonic stage 8, RNA in situ)
- Ack-like: (embryonic stage 9, RNA in situ); (embryonic stage 10, RNA in situ)
- Adf1: (embryonic stage 10, RNA in situ); (embryonic stage 9, RNA in situ)
- AdipoR: (embryonic stage 9, RNA in situ); (embryonic stage 10, RNA in situ)
- Afg3l2: (embryonic stage 7, RNA in situ); (embryonic stage 10, RNA in situ); 2 more
- Agpat3: (embryonic stage 9, RNA in situ); (embryonic stage 10, RNA in situ)
- Ahcy: (embryonic stage 10, RNA in situ); (embryonic stage 9, RNA in situ)
- AIMP2: (embryonic stage 9, RNA in situ); (embryonic stage 10, RNA in situ)
- Ak2: (embryonic stage 10, RNA in situ); (embryonic stage 9, RNA in situ)
- Akt: (embryonic stage 7, RNA in situ); (embryonic stage 8, RNA in situ); 2 more
- alien: (embryonic stage 8, RNA in situ); (embryonic stage 10, RNA in situ); 2 more
- AlkB: (embryonic stage 7, RNA in situ); (embryonic stage 9, RNA in situ); 2 more
- alpha-Est1: (embryonic stage 7, RNA in situ); (embryonic stage 8, RNA in situ)
- alpha4GT1: (embryonic stage 8, RNA in situ) PMID:19252929; (embryonic stage 9, RNA in situ) PMID:19252929; 1 more
- alphaCOP: (embryonic stage 7, RNA in situ); (embryonic stage 10, RNA in situ); 2 more
- alphaTub67C: (embryonic stage 9, RNA in situ); (embryonic stage 10, RNA in situ)
- Ance: (embryonic stage 9, RNA in situ); (embryonic stage 10, RNA in situ)
- AP-2sigma: (embryonic stage 10, RNA in situ); (embryonic stage 9, RNA in situ)
- ApepP (Aminopeptidase P): (embryonic stage 10, RNA in situ); (embryonic stage 9, RNA in situ)
- Aplip1: (embryonic stage 9, RNA in situ); (embryonic stage 8, RNA in situ); 2 more
- apt: (embryonic stage 8, RNA in situ); (embryonic stage 7, RNA in situ); 2 more
- ArgRS: (embryonic stage 10, RNA in situ); (embryonic stage 9, RNA in situ)
- Arl6IP1: (embryonic stage 7, RNA in situ); (embryonic stage 9, RNA in situ); 2 more
- Arpc1: (embryonic stage 10, RNA in situ); (embryonic stage 9, RNA in situ)
- Art3: (embryonic stage 10, RNA in situ); (embryonic stage 9, RNA in situ)
- Art4: (embryonic stage 8, RNA in situ); (embryonic stage 7, RNA in situ)
- asf1: (embryonic stage 7, RNA in situ); (embryonic stage 10, RNA in situ); 2 more
- AsnRS-m: (embryonic stage 10, RNA in situ); (embryonic stage 9, RNA in situ)
- ast: (embryonic stage 10, RNA in situ); (embryonic stage 9, RNA in situ)
- Atac2: (embryonic stage 9, RNA in situ); (embryonic stage 10, RNA in situ)
- Atg1: (embryonic stage 10, RNA in situ); (embryonic stage 9, RNA in situ); 2 more
- ath: (embryonic stage 9, RNA in situ); (embryonic stage 10, RNA in situ)
- atl: (embryonic stage 10, RNA in situ); (embryonic stage 9, RNA in situ)
- atos: (embryonic stage 9, RNA in situ); (embryonic stage 7, RNA in situ); 2 more
- ATP6AP2: (embryonic stage 9, RNA in situ); (embryonic stage 7, RNA in situ); 2 more
- ATPsyndelta: (embryonic stage 9, RNA in situ); (embryonic stage 10, RNA in situ)
- ATPsynF: (embryonic stage 9, RNA in situ); (embryonic stage 8, RNA in situ); 2 more
- ATPsyngamma: (embryonic stage 7, RNA in situ); (embryonic stage 8, RNA in situ); 2 more
- ATPsynO: (embryonic stage 9, RNA in situ); (embryonic stage 10, RNA in situ)
- Atu: (embryonic stage 9, RNA in situ); (embryonic stage 10, RNA in situ); 2 more
- awd: (embryonic stage 10, RNA in situ); (embryonic stage 8, RNA in situ); 2 more
- Bap111: (embryonic stage 7, RNA in situ); (embryonic stage 8, RNA in situ)
- Bap60: (embryonic stage 7, RNA in situ); (embryonic stage 8, RNA in situ)
- bard: (embryonic stage 8, RNA in situ); (embryonic stage 9, RNA in situ); 2 more
- bbg: (embryonic stage 8, RNA in situ); (embryonic stage 7, RNA in situ); 2 more
- Bcs1: (embryonic stage 10, RNA in situ); (embryonic stage 9, RNA in situ)
- Bdp1: (embryonic stage 9, RNA in situ); (embryonic stage 10, RNA in situ)
- ben: (embryonic stage 9, RNA in situ); (embryonic stage 10, RNA in situ)
- BI-1: (embryonic stage 7, RNA in situ); (embryonic stage 8, RNA in situ)
- Bin1: (embryonic stage 9, RNA in situ); (embryonic stage 7, RNA in situ); 2 more
- bin3: (embryonic stage 7, RNA in situ); (embryonic stage 10, RNA in situ); 2 more
- bnb: (embryonic stage 10, RNA in situ); (embryonic stage 8, RNA in situ); 2 more
- bora: (embryonic stage 8, RNA in situ); (embryonic stage 10, RNA in situ); 2 more
- bou: (embryonic stage 7, RNA in situ); (embryonic stage 9, RNA in situ); 2 more
- bowl: (embryonic stage 9, RNA in situ); (embryonic stage 8, RNA in situ); 2 more
- Brd7-9: (embryonic stage 10, RNA in situ); (embryonic stage 8, RNA in situ); 2 more
- bru2: (embryonic stage 7, RNA in situ); (embryonic stage 8, RNA in situ)
- brwl: (embryonic stage 10, RNA in situ); (embryonic stage 8, RNA in situ); 2 more
- Bsg: (embryonic stage 10, RNA in situ); (embryonic stage 9, RNA in situ)
- bsk: (embryonic stage 10, RNA in situ); (embryonic stage 9, RNA in situ)
- Btk: (embryonic stage 8, RNA in situ); (embryonic stage 9, RNA in situ); 2 more
- btsz: (embryonic stage 8, RNA in situ); (embryonic stage 9, RNA in situ); 2 more
- Bub3: (embryonic stage 7, RNA in situ); (embryonic stage 9, RNA in situ); 2 more
- bun: (embryonic stage 9, RNA in situ); (embryonic stage 10, RNA in situ); 2 more
- bys: (embryonic stage 9, RNA in situ); (embryonic stage 10, RNA in situ)
- c12.1: (embryonic stage 7, RNA in situ); (embryonic stage 10, RNA in situ); 2 more
- cad: (embryonic stage 10, RNA in situ); (embryonic stage 7, RNA in situ); 2 more
- Cad74A: (embryonic stage 10, RNA in situ); (embryonic stage 9, RNA in situ)
- Cam: (embryonic stage 9, RNA in situ); (embryonic stage 10, RNA in situ)
- CaMKII: (embryonic stage 9, RNA in situ); (embryonic stage 10, RNA in situ)
- car: (embryonic stage 8, RNA in situ); (embryonic stage 9, RNA in situ); 2 more
- Cat: (embryonic stage 8, RNA in situ); (embryonic stage 9, RNA in situ); 2 more
- cathD: (embryonic stage 7, RNA in situ); (embryonic stage 8, RNA in situ); 2 more
- Catsup: (embryonic stage 9, RNA in situ); (embryonic stage 10, RNA in situ)
- cbt: (embryonic stage 9, RNA in situ); (embryonic stage 10, RNA in situ)
- Ccdc58: (embryonic stage 10, RNA in situ); (embryonic stage 9, RNA in situ)
- CCT3: (embryonic stage 9, RNA in situ); (embryonic stage 10, RNA in situ)
- CCT4: (embryonic stage 7, RNA in situ); (embryonic stage 10, RNA in situ); 2 more
- CCT5: (embryonic stage 8, RNA in situ); (embryonic stage 10, RNA in situ); 2 more
- CCT6: (embryonic stage 8, RNA in situ); (embryonic stage 9, RNA in situ); 2 more
- CCT8: (embryonic stage 10, RNA in situ); (embryonic stage 9, RNA in situ)
- CD98hc: (embryonic stage 9, RNA in situ); (embryonic stage 10, RNA in situ)
- Cdc14: (embryonic stage 9, RNA in situ); (embryonic stage 10, RNA in situ)
- Cdk1: (embryonic stage 8, RNA in situ); (embryonic stage 9, RNA in situ); 2 more
- CenG1A: (embryonic stage 9, RNA in situ); (embryonic stage 10, RNA in situ)
- CG10053: (embryonic stage 9, RNA in situ); (embryonic stage 7, RNA in situ); 2 more
- CG10286: (embryonic stage 9, RNA in situ); (embryonic stage 10, RNA in situ)
- CG10341: (embryonic stage 7, RNA in situ); (embryonic stage 8, RNA in situ)
- CG10365: (embryonic stage 9, RNA in situ); (embryonic stage 10, RNA in situ); 2 more
- CG10467: (embryonic stage 10, RNA in situ); (embryonic stage 8, RNA in situ); 2 more
- CG10631: (embryonic stage 9, RNA in situ); (embryonic stage 10, RNA in situ)
- CG10747: (embryonic stage 7, RNA in situ); (embryonic stage 8, RNA in situ); 2 more
- CG10903: (embryonic stage 9, RNA in situ); (embryonic stage 8, RNA in situ); 2 more
- CG10939: (embryonic stage 10, RNA in situ); (embryonic stage 7, RNA in situ); 2 more
- CG11007: (embryonic stage 10, RNA in situ); (embryonic stage 9, RNA in situ)
- CG1103: (embryonic stage 10, RNA in situ); (embryonic stage 9, RNA in situ); 2 more
- CG11076: (embryonic stage 10, RNA in situ); (embryonic stage 9, RNA in situ)
- CG11123: (embryonic stage 8, RNA in situ); (embryonic stage 7, RNA in situ); 2 more
- CG11164 (uncharacterized protein): (embryonic stage 8, RNA in situ); (embryonic stage 7, RNA in situ)
- CG11247: (embryonic stage 7, RNA in situ); (embryonic stage 9, RNA in situ); 2 more
- CG11267: (embryonic stage 8, RNA in situ); (embryonic stage 7, RNA in situ); 2 more
- CG11417: (embryonic stage 10, RNA in situ); (embryonic stage 8, RNA in situ); 2 more
- CG11444: (embryonic stage 9, RNA in situ); (embryonic stage 8, RNA in situ); 2 more
- CG1146: (embryonic stage 9, RNA in situ); (embryonic stage 10, RNA in situ)
- CG11555: (embryonic stage 8, RNA in situ); (embryonic stage 9, RNA in situ); 2 more
- CG11583: (embryonic stage 10, RNA in situ); (embryonic stage 7, RNA in situ); 2 more
- CG11696: (embryonic stage 8, RNA in situ); (embryonic stage 7, RNA in situ)
- CG11857: (embryonic stage 10, RNA in situ); (embryonic stage 9, RNA in situ)
- CG12091: (embryonic stage 10, RNA in situ); (embryonic stage 9, RNA in situ)
- CG12128: (embryonic stage 7, RNA in situ); (embryonic stage 10, RNA in situ); 2 more
- CG12288: (embryonic stage 10, RNA in situ); (embryonic stage 9, RNA in situ)
- CG1233: (embryonic stage 9, RNA in situ); (embryonic stage 7, RNA in situ); 2 more
- CG12391: (embryonic stage 9, RNA in situ); (embryonic stage 10, RNA in situ)
- CG12576: (embryonic stage 9, RNA in situ); (embryonic stage 7, RNA in situ); 2 more
- CG12592: (embryonic stage 10, RNA in situ); (embryonic stage 9, RNA in situ)
- CG12608 (uncharacterized protein): (embryonic stage 7, RNA in situ); (embryonic stage 9, RNA in situ); 2 more
- CG12730: (embryonic stage 7, RNA in situ); (embryonic stage 10, RNA in situ); 2 more
- CG12909: (embryonic stage 10, RNA in situ); (embryonic stage 7, RNA in situ); 2 more
- CG13005: (embryonic stage 9, RNA in situ); (embryonic stage 10, RNA in situ)
- CG13126: (embryonic stage 10, RNA in situ); (embryonic stage 9, RNA in situ)
- CG13185: (embryonic stage 9, RNA in situ); (embryonic stage 10, RNA in situ)
- CG13667: (embryonic stage 9, RNA in situ); (embryonic stage 8, RNA in situ); 2 more
- CG1371: (embryonic stage 10, RNA in situ); (embryonic stage 9, RNA in situ)
- CG13784: (embryonic stage 10, RNA in situ); (embryonic stage 7, RNA in situ); 2 more
- CG13850: (embryonic stage 9, RNA in situ); (embryonic stage 10, RNA in situ)
- CG13912: (embryonic stage 7, RNA in situ); (embryonic stage 8, RNA in situ)
- CG14414: (embryonic stage 9, RNA in situ); (embryonic stage 10, RNA in situ)
- CG1463: (embryonic stage 9, RNA in situ); (embryonic stage 10, RNA in situ)
- CG14641: (embryonic stage 10, RNA in situ); (embryonic stage 9, RNA in situ); 2 more
- CG14722: (embryonic stage 7, RNA in situ); (embryonic stage 8, RNA in situ); 2 more
- CG14805: (embryonic stage 7, RNA in situ); (embryonic stage 8, RNA in situ)
- CG15098: (embryonic stage 9, RNA in situ); (embryonic stage 10, RNA in situ); 2 more
- CG1529: (embryonic stage 9, RNA in situ); (embryonic stage 10, RNA in situ)
- CG1542: (embryonic stage 10, RNA in situ); (embryonic stage 9, RNA in situ)
- CG15628 (uncharacterized protein): (embryonic stage 9, RNA in situ); (embryonic stage 10, RNA in situ)
- CG15731: (embryonic stage 8, RNA in situ); (embryonic stage 7, RNA in situ)
- CG1620: (embryonic stage 7, RNA in situ); (embryonic stage 9, RNA in situ); 2 more
- CG1622: (embryonic stage 7, RNA in situ); (embryonic stage 10, RNA in situ); 2 more
- CG1637: (embryonic stage 8, RNA in situ); (embryonic stage 9, RNA in situ); 2 more
- CG1663: (embryonic stage 9, RNA in situ); (embryonic stage 10, RNA in situ)
- CG1671: (embryonic stage 9, RNA in situ); (embryonic stage 10, RNA in situ)
- CG16753: (embryonic stage 10, RNA in situ); (embryonic stage 8, RNA in situ); 2 more
- CG16953: (embryonic stage 8, RNA in situ); (embryonic stage 7, RNA in situ)
- CG17328: (embryonic stage 8, RNA in situ); (embryonic stage 7, RNA in situ); 2 more
- CG17593 (uncharacterized protein): (embryonic stage 10, RNA in situ); (embryonic stage 9, RNA in situ)
- CG17752: (embryonic stage 8, RNA in situ); (embryonic stage 10, RNA in situ); 2 more
- CG1785: (embryonic stage 7, RNA in situ); (embryonic stage 8, RNA in situ); 2 more
- CG18273: (embryonic stage 10, RNA in situ); (embryonic stage 8, RNA in situ); 2 more
- CG18754: (embryonic stage 9, RNA in situ); (embryonic stage 10, RNA in situ)
- CG2162: (embryonic stage 9, RNA in situ); (embryonic stage 8, RNA in situ); 2 more
- CG2246: (embryonic stage 8, RNA in situ); (embryonic stage 9, RNA in situ); 2 more
- CG2841: (embryonic stage 9, RNA in situ); (embryonic stage 10, RNA in situ)
- CG3008: (embryonic stage 9, RNA in situ); (embryonic stage 10, RNA in situ)
- CG30349: (embryonic stage 9, RNA in situ); (embryonic stage 10, RNA in situ)
- CG3036: (embryonic stage 7, RNA in situ); (embryonic stage 8, RNA in situ)
- CG30460: (embryonic stage 9, RNA in situ); (embryonic stage 7, RNA in situ); 2 more
- CG31038: (embryonic stage 7, RNA in situ); (embryonic stage 8, RNA in situ)
- CG31365: (embryonic stage 7, RNA in situ); (embryonic stage 9, RNA in situ); 2 more
- CG31431: (embryonic stage 9, RNA in situ); (embryonic stage 10, RNA in situ); 2 more
- CG31522: (embryonic stage 10, RNA in situ); (embryonic stage 9, RNA in situ)
- CG31809: (embryonic stage 9, RNA in situ); (embryonic stage 10, RNA in situ)
- CG31810: (embryonic stage 9, RNA in situ); (embryonic stage 10, RNA in situ)
- CG31917: (embryonic stage 9, RNA in situ); (embryonic stage 7, RNA in situ); 2 more
- CG31937 (uncharacterized protein): (embryonic stage 9, RNA in situ); (embryonic stage 7, RNA in situ); 2 more
- CG3198: (embryonic stage 9, RNA in situ); (embryonic stage 10, RNA in situ)
- CG32176: (embryonic stage 10, RNA in situ); (embryonic stage 9, RNA in situ)
- CG32276: (embryonic stage 9, RNA in situ); (embryonic stage 10, RNA in situ)
- CG32409: (embryonic stage 10, RNA in situ); (embryonic stage 7, RNA in situ); 2 more
- CG32486: (embryonic stage 9, RNA in situ); (embryonic stage 8, RNA in situ); 2 more
- CG32625: (embryonic stage 10, RNA in situ); (embryonic stage 9, RNA in situ); 2 more
- CG32669: (embryonic stage 9, RNA in situ); (embryonic stage 10, RNA in situ)
- CG32982: (embryonic stage 7, RNA in situ); (embryonic stage 8, RNA in situ)
- CG33099: (embryonic stage 8, RNA in situ); (embryonic stage 10, RNA in situ); 2 more
- CG33111: (embryonic stage 9, RNA in situ); (embryonic stage 10, RNA in situ)
- CG33217: (embryonic stage 10, RNA in situ); (embryonic stage 9, RNA in situ)
- CG34132: (embryonic stage 9, RNA in situ); (embryonic stage 10, RNA in situ)
- CG34150: (embryonic stage 10, RNA in situ); (embryonic stage 9, RNA in situ)
- CG34155: (embryonic stage 8, RNA in situ); (embryonic stage 7, RNA in situ)
- CG34164: (embryonic stage 8, RNA in situ); (embryonic stage 9, RNA in situ); 2 more
- CG34195: (embryonic stage 10, RNA in situ); (embryonic stage 9, RNA in situ)
- CG3436: (embryonic stage 9, RNA in situ); (embryonic stage 7, RNA in situ); 2 more
- CG3663: (embryonic stage 8, RNA in situ); (embryonic stage 9, RNA in situ); 2 more
- CG3719: (embryonic stage 9, RNA in situ); (embryonic stage 8, RNA in situ); 2 more
- CG3732: (embryonic stage 9, RNA in situ); (embryonic stage 10, RNA in situ); 2 more
- CG3847: (embryonic stage 8, RNA in situ); (embryonic stage 10, RNA in situ); 2 more
- CG3927: (embryonic stage 10, RNA in situ); (embryonic stage 9, RNA in situ); 2 more
- CG4036: (embryonic stage 8, RNA in situ); (embryonic stage 7, RNA in situ); 2 more
- CG4069 (uncharacterized protein): (embryonic stage 10, RNA in situ); (embryonic stage 9, RNA in situ)
- CG4080 (uncharacterized protein): (embryonic stage 9, RNA in situ); (embryonic stage 10, RNA in situ)
- CG4194: (embryonic stage 8, RNA in situ); (embryonic stage 7, RNA in situ); 2 more
- CG4199: (embryonic stage 8, RNA in situ); (embryonic stage 7, RNA in situ)
- CG42232: (embryonic stage 7, RNA in situ); (embryonic stage 8, RNA in situ); 2 more
- CG42724: (embryonic stage 8, RNA in situ); (embryonic stage 10, RNA in situ); 2 more
- CG4294: (embryonic stage 9, RNA in situ); (embryonic stage 10, RNA in situ); 2 more
- CG43367: (embryonic stage 9, RNA in situ); (embryonic stage 10, RNA in situ)
- CG4338: (embryonic stage 8, RNA in situ); (embryonic stage 7, RNA in situ); 2 more
- CG43394: (embryonic stage 9, RNA in situ); (embryonic stage 10, RNA in situ)
- CG4364: (embryonic stage 7, RNA in situ); (embryonic stage 8, RNA in situ); 2 more
- CG44774: (embryonic stage 10, RNA in situ); (embryonic stage 9, RNA in situ)
- CG4553: (embryonic stage 9, RNA in situ); (embryonic stage 10, RNA in situ)
- CG4627 (uncharacterized protein): (embryonic stage 9, RNA in situ); (embryonic stage 8, RNA in situ); 2 more
- CG46280: (embryonic stage 7, RNA in situ); (embryonic stage 10, RNA in situ); 2 more
- CG4679 (uncharacterized protein): (embryonic stage 7, RNA in situ); (embryonic stage 8, RNA in situ)
- CG4951: (embryonic stage 9, RNA in situ); (embryonic stage 10, RNA in situ); 2 more
- CG5002: (embryonic stage 10, RNA in situ); (embryonic stage 9, RNA in situ); 2 more
- CG5021: (embryonic stage 10, RNA in situ); (embryonic stage 7, RNA in situ); 2 more
- CG5033: (embryonic stage 9, RNA in situ); (embryonic stage 8, RNA in situ); 2 more
- CG5114: (embryonic stage 9, RNA in situ); (embryonic stage 10, RNA in situ)
- CG5290: (embryonic stage 9, RNA in situ); (embryonic stage 8, RNA in situ); 2 more
- CG5498: (embryonic stage 10, RNA in situ); (embryonic stage 8, RNA in situ); 2 more
- CG5641: (embryonic stage 10, RNA in situ); (embryonic stage 9, RNA in situ)
- CG5800: (embryonic stage 10, RNA in situ); (embryonic stage 9, RNA in situ)
- CG5828 (uncharacterized protein): (embryonic stage 10, RNA in situ); (embryonic stage 9, RNA in situ)
- CG5854: (embryonic stage 9, RNA in situ); (embryonic stage 8, RNA in situ); 2 more
- CG5888 (uncharacterized protein): (embryonic stage 7, RNA in situ); (embryonic stage 8, RNA in situ)
- CG6051: (embryonic stage 10, RNA in situ); (embryonic stage 8, RNA in situ); 2 more
- CG6180: (embryonic stage 10, RNA in situ); (embryonic stage 9, RNA in situ); 2 more
- CG6345: (embryonic stage 8, RNA in situ); (embryonic stage 9, RNA in situ); 2 more
- CG6465: (embryonic stage 7, RNA in situ); (embryonic stage 8, RNA in situ); 2 more
- CG6695: (embryonic stage 10, RNA in situ); (embryonic stage 9, RNA in situ)
- CG6724: (embryonic stage 9, RNA in situ); (embryonic stage 10, RNA in situ)
- CG6830: (embryonic stage 10, RNA in situ); (embryonic stage 9, RNA in situ)
- CG6891: (embryonic stage 9, RNA in situ); (embryonic stage 10, RNA in situ)
- CG6937: (embryonic stage 7, RNA in situ); (embryonic stage 9, RNA in situ); 2 more
- CG7044: (embryonic stage 9, RNA in situ); (embryonic stage 7, RNA in situ); 2 more
- CG7071: (embryonic stage 7, RNA in situ); (embryonic stage 9, RNA in situ); 2 more
- CG7182: (embryonic stage 9, RNA in situ); (embryonic stage 10, RNA in situ)
- CG7215: (embryonic stage 9, RNA in situ); (embryonic stage 8, RNA in situ); 2 more
- CG7271: (embryonic stage 9, RNA in situ); (embryonic stage 10, RNA in situ); 2 more
- CG7379: (embryonic stage 9, RNA in situ); (embryonic stage 10, RNA in situ); 2 more
- CG7766: (embryonic stage 9, RNA in situ); (embryonic stage 10, RNA in situ)
- CG7970: (embryonic stage 9, RNA in situ); (embryonic stage 8, RNA in situ); 2 more
- CG7987: (embryonic stage 7, RNA in situ); (embryonic stage 8, RNA in situ); 2 more
- CG8036: (embryonic stage 10, RNA in situ); (embryonic stage 7, RNA in situ); 2 more
- CG8064: (embryonic stage 9, RNA in situ); (embryonic stage 10, RNA in situ)
- CG8066: (embryonic stage 8, RNA in situ); (embryonic stage 9, RNA in situ); 2 more
- CG8067: (embryonic stage 7, RNA in situ); (embryonic stage 8, RNA in situ); 2 more
- CG8230: (embryonic stage 9, RNA in situ); (embryonic stage 10, RNA in situ)
- CG8289 (uncharacterized protein): (embryonic stage 9, RNA in situ); (embryonic stage 10, RNA in situ)
- CG8306: (embryonic stage 7, RNA in situ); (embryonic stage 8, RNA in situ); 2 more
- CG8312: (embryonic stage 8, RNA in situ); (embryonic stage 7, RNA in situ)
- CG8353: (embryonic stage 10, RNA in situ); (embryonic stage 8, RNA in situ); 2 more
- CG8366: (embryonic stage 7, RNA in situ); (embryonic stage 9, RNA in situ); 2 more
- CG8414: (embryonic stage 10, RNA in situ); (embryonic stage 9, RNA in situ)
- CG8478: (embryonic stage 7, RNA in situ); (embryonic stage 9, RNA in situ); 2 more
- CG8531: (embryonic stage 9, RNA in situ); (embryonic stage 10, RNA in situ)
- CG8545: (embryonic stage 7, RNA in situ); (embryonic stage 10, RNA in situ); 2 more
- CG8646: (embryonic stage 9, RNA in situ); (embryonic stage 10, RNA in situ)
- CG8654: (embryonic stage 7, RNA in situ); (embryonic stage 8, RNA in situ)
- CG8745: (embryonic stage 10, RNA in situ); (embryonic stage 9, RNA in situ)
- CG8788: (embryonic stage 8, RNA in situ); (embryonic stage 7, RNA in situ)
- CG8818: (embryonic stage 8, RNA in situ); (embryonic stage 7, RNA in situ); 2 more
